Organism: Homo sapiens
Source: Human Phenotype Ontology gene annotations

Genes with this phenotype in their diseases (4):
- NOTCH3 (notch receptor 3): autosomal recessive cerebral arteriopathy with subcortical infarcts and leukoencephalopathy 1 (OMIM:621295, 1/11)
- FZD4 (frizzled class receptor 4): exudative vitreoretinopathy 1 (OMIM:133780)
- ZNF408 (zinc finger protein 408): exudative vitreoretinopathy 6 (OMIM:616468, 1/6)
- LRP5 (LDL receptor related protein 5): exudative vitreoretinopathy 1 (OMIM:133780); exudative vitreoretinopathy 4 (OMIM:601813)

Phenotype: Posterior vitreous detachment
Separation of the vitreous humor from the retina.
Identifier: HP:0001489
Synonyms: Vitreous detachment
Parent terms: is a Abnormal vitreous humor morphology
